Organism: Homo sapiens
Source: Enrichr library DisGeNET
Set type: genes associated with a disease
Resource: https://www.disgenet.org

Genes (245):
ABCA4, ACE, ADIPOQ, ADRB3, AGER, AGT, AGTR1, AKR1A1, AKR1B1, AKR1B10, ALB, ALDH2, ALOX15, AMD1, AMD1P2, ANGPT1, ANGPT2, ANXA2, API5, APOA1, APOE, AQP4, ARHGAP22, ATM, ATP6AP2,
B4GALT2, BDKRB1, BDKRB2, BDNF, BMP4, C5AR1, CAPN10, CARM1, CASP3, CAT, CCL2, CCN1, CCN2, CD34, CD36, CD40, CD59, CD74, CFB, CFH, CHN2, CLDN1, CNR1, COLEC12, COMP,
CORT, CPVL, CRP, CTSD, CTSF, CX3CL1, CXCL10, CXCL8, CYBA, CYP2C19, DECR1, EDN1, ENG, EP300, EPO, ERCC1, ERCC4, F3, FAAH, FGF2, FGF3, FLT1, FLT4, FN1, FRMD3,
FUCA1, GABPA, GAD2, GAPDH, GDNF, GFER, GGT1, GH1, GHRH, GLO1, GLP1R, GLUL, GORAB, GP6, GSTM1, GSTT1, H1-2, H19, HCAR2, HGF, HIF1A, HLA-A, HP, HPSE, HRAS,
HS6ST3, ICAM1, ID2, IDUA, IGF1, IGF1R, IL10, IL6, INS, ITGA2, ITGA4, JAG1, KCNJ10, KDM1A, KDR, KEAP1, KIAA0825, KMT2D, LGALS1, LIPG, LMNA, LMO7, LMO7-AS1, LOX, LRP6,
LTA, MALAT1, MAPK3, MBL2, MBL3P, MFN2, MIR126, MIR195, MIR200B, MIR23B, MIR27B, MIR29A, MIR320A, MME, MMP10, MMP2, MMP3, MMP9, MMRN1, MOK, MT-CO2, MTHFR, MYSM1, NFE2L2, NFKB1,
NID1, NME1-NME2, NME2, NOS1, NOS2, NOS3, NPR3, NRP1, NUTF2, OCLN, PECAM1, PER2, PGF, PLG, PLXDC1, PLXDC2, PNPLA2, POLA1, PON1, POU2F3, PPARA, PPARG, PPARGC1A, PPARGC1B, PRRT2,
PSMD9, PTGS2, PTPN1, RAF1, RBFOX1, RBP3, RBP4, REM1, REN, RENBP, RHO, RNASE3, ROMO1, RPE65, RPS19, RS1, SARDH, SCAF8, SDC1, SDHB, SDS, SELE, SELL, SELP, SEMA3A,
SEMA6A, SERPINA3, SERPINB2, SERPINE1, SERPINF1, SERPING1, SIRT1, SLC12A3, SLC2A1, SLMAP, SMPD1, SOD1, SOD2, SORBS1, SORD, SPARC, SST, SUMO4, SUV39H2, TBC1D4, TCF7L2, TGFB1, THBS1, TIMP1, TIMP3,
TLR4, TM7SF2, TNC, TNF, TNFSF15, TXN2, TXNIP, TXNRD2, UCHL3, UCP1, UCP2, VCAM1, VDR, VEGFA, VEGFC, VIP, VPS51, VTN, VWF, ZNRF1

Gene set: Diabetic Retinopathy
